'de novo' XMP biosynthetic process
Rattus norvegicus, Gene Ontology annotations

The chemical reactions and pathways resulting in the formation of XMP, xanthosine monophosphate, from simpler precursors.

Identifier: GO:0097294
Synonyms: 'de novo' XMP anabolism; 'de novo' XMP biosynthesis; 'de novo' XMP formation; 'de novo' XMP synthesis
Parent terms: is a XMP biosynthetic process
Aspect: biological process
Evidence codes: IEA electronic annotation; ISO sequence orthology

Genes annotated directly (8):
- Adsl (adenylosuccinate lyase): involved in, IEA; ISO
- Atic (5-aminoimidazole-4-carboxamide ribonucleotide formyltransferase/IMP cyclohydrolase): acts upstream of or within, ISO | involved in, IEA; ISO
- Gart (phosphoribosylglycinamide formyltransferase, phosphoribosylglycinamide synthetase, phosphoribosylaminoimidazole synthetase): acts upstream of or within, ISO | involved in, IEA; ISO
- Impdh1 (inosine monophosphate dehydrogenase 1): involved in, ISO
- Impdh2 (inosine monophosphate dehydrogenase 2): involved in, ISO
- Paics (phosphoribosylaminoimidazole carboxylase and phosphoribosylaminoimidazolesuccinocarboxamide synthase): acts upstream of or within, ISO | involved in, ISO
- Pfas (phosphoribosylformylglycinamidine synthase): acts upstream of or within, ISO | involved in, IEA; ISO
- Ppat (phosphoribosyl pyrophosphate amidotransferase): involved in, ISO
